# b cell receptor complex

Organism: Homo sapiens
Source: Harmonizome dataset COMPARTMENTS Text-mining Protein Localization Evidence Scores
Set type: cellular component
Association: protein-cellular component associations from automated text-mining of biomedical literature
Measurement: association by text-mining

An immunoglobulin complex that is present in the plasma membrane of B cells and that in its canonical form is composed of two identical immunoglobulin heavy chains and two identical immunoglobulin light chains and a signaling subunit, a heterodimer of the Ig-alpha and Ig-beta proteins. (Gene Ontology, GO_0019815)

Genes (255):
CD79A, CD79B, CD5, CD19, BCR, CD40, CD22, CD38, CXCL9, IL4, CD72, CD40LG, LYN, CD4, SYK, CRNN, CD27, FCER2, PAX5, AICDA, IGHV4-39, FCGR2B, CR2, IL2, MS4A1,
THY1, BTK, TNFRSF13C, IL7, CCND1, PRDM1, IL5, PREB, IGHV5-51, CD69, IGH, CR1, CD8B2, TNFSF13B, BLNK, IGHV1-2, CD24, TGFB1, CD81, PTPRC, C4B, CMTM7, CD180, AKAP17A, GLYR1,
PAX2, CD37, GPR176, CD58, BLK, TRAC, SIGLEC10, FCRL5, KLHL27, SLA, MEOX1, FYN, SLC22A16, TFRC, STAP2, ADAMDEC1, CCDC112, EBF1, SPIC, CCL25, POU2AF1, LPO, LYZ, CT45A1, IGHV3-9,
RAG2, C8G, IGLV7-43, CD9, ITGAL, CD34, FCER1A, SRC, TPT1, IRF4, IGHV4-34, ICAM1, NPB, ITGAM, CD2, LCK, ICOS, ZDHHC23, B2M, IL1A, CD74, TLR9, XBP1, DNTT, CSF2,
HLA-B, SPN, IL13, TREML1, CD3G, BCL6, OAT, EPX, CD70, PPARGC1B, FUT4, TNP1, CDR1, BCAP29, CCND2, C3, INPP5D, CHL1, CD44, ALB, ZFP36L1, B3GAT1, ZBTB48, PRKCH, PTPN6,
CD55, LATS1, XRCC6, SELL, C1GALT1C1, KRTAP1-3, CD86, FASLG, CD93, RNASE3, FGR, EGR1, FLT3, REL, MADCAM1, MRO, KRTAP1-1, CD6, FCGR1A, CCL21, KRT84, CCL19, SPPL2A, CD7, SPIB,
ITPKB, IFNA1, PHAX, IL10, IL27RA, RBX1, IL6, HIVEP3, CD276, CUL3, NUB1, BCL2L1, PTPN3, HCLS1, PTPN11, BACH2, MLN, CD1E, CSF3, TLR1, CLC, HDX, PLVAP, CD63, IL33,
C5AR1, ADORA3, STX1B, CMA1, IL21, RGS1, TRIAP1, CCL3, NPTN, CCL2, HLA-DQB3, HLA-DRB5, CD8B, FCGR3A, NTRK1, HLA-DRB4, MERTK, SEPTIN4, PRMT2, MTDH, SLC3A2, ID2, HSPE1, SLURP1, CCL11,
DCT, CXCL12, BCAP31, LTA, ITGAE, CD209, CXCR3, TMEM11, ID3, CD1C, CCNG2, HLA-DRB1, CD33, RXRA, PTGDS, BET1, CFP, SPAG9, PGM3, ALPG, ALPL, ALPP, CCR2, CCR3, DUSP5,
PHYH, SELENBP1, TNF, ITGAX, TMPO, SLC35B2, MRC1, CD1D, CNTF, CD8A, PIGA, NFKBIB, HM13, MEF2C, ETS1, ICAM3, TCL1A, HLA-DMA, POLM, HDAC4, HOPX, BCL2, ITGB7, CCNG1, GCLC,
DCXR, UNK, TRIM37, VCAM1, IGBP1
